Transcription factor: STAT6 (signal transducer and activator of transcription 6)
Species: Homo sapiens
Database: ChEA3 tissue library, circulatory
Content: genes co-expressed with the factor in samples of this tissue

Co-expressed genes (300):
ATF6B, IFFO1, SYNGAP1, SUFU, TNPO2, MAPK3, EHD2, CES2, GLMP, CHST14, PRKCSH, WDTC1, SELENON, SGSH, TRIM8, AGPAT3, WIZ, FHIP2B, ZBTB12, NUCB1, CALHM2, ZNF513, TMEM127, TMEM94, PSKH1,
MINK1, TNFRSF1A, HGSNAT, DLGAP4, CPT1C, TRIOBP, ABCC1, WFS1, TMEM184B, TMEM150A, CLIP3, RP11-949J7.8, ABHD4, RXRB, PRR12, CCDC92, TMEM198B, NFE2L1, LENG8, ANKRD53, SLC25A6, ARHGEF17, HNRNPUL2-BSCL2, LRFN3, ATN1,
DVL3, MEGF8, LRP10, MAN2B1, MBD6, MARVELD1, MOB3A, FAM234A, RAB13, CYB5R3, NATD1, NAGLU, CAMTA2, USP21, MXD4, H6PD, DLG4, NLGN2, ZSWIM8, ATAT1, LDB1, CC2D1A, LTBR, TMEM129, MBOAT7,
PRKACA, ZDHHC8, PPP1R9B, PLD3, STING1, TNFSF12, SPPL2B, TCF7L1, MAP2K7, HDAC7, SAMD14, BTBD2, GGA3, GAA, ZMIZ2, NAA60, SLC44A2, SMPD1, ENTREP3, ZNF444, OAZ2, PNPLA2, AP2A2, PIP5K1C, TMEM253,
ZER1, AP2A1, LTBP3, LZTS2, THRA, WDR6, DYRK1B, RNF44, BCORL1, SLC35E2B, RANBP3, DAG1, MLLT1, ZBTB45, CIC, GLI3, SOX12, TGFB1, SLC16A11, BBS1, POLL, CRTAP, MST1, NPDC1, INPPL1,
TMEM63B, DGCR2, GRAMD1A, HOXB3, CNOT12, IVD, PRRC2A, TMEM256-PLSCR3, LPCAT4, MARK4, CTDSP2, GIGYF1, WBP1L, TOX2, ANO8, BAHD1, MGAT1, SH2B1, CD81, TNS2, CTC-281F24.5, NISCH, GRN, BAX, THAP8,
CALM3, TNK2, CD99, TTYH3, ULK1, SLC26A11, PIAS3, TSPAN9, P3H3, ZNF862, MAPK7, NHSL3, CARM1, PBX2, PCED1A, DNAJC4, SREBF1, TMEM214, MED25, VAMP2, ZNF358, CLSTN3, AGPAT1, STIM1, SLC25A42,
PIGQ, VWCE, PCYOX1L, CLSTN1, GPR173, PLXNB3, TNRC18, SRCAP, GNA12, NHLRC4, NCKAP5L, PIP4K2B, TIMP2, VPS39, PCGF2, RPS6KA2, MAPK8IP3, EML3, ZMYM3, G6PC3, G6PD, MTMR9LP, NRBP2, PLXND1, SALL2,
WBP1, SLC25A29, GANAB, SH3GL1, PLEKHG2, TBC1D17, FGD1, SCAMP4, ZDHHC1, ZBTB4, PACS2, HDAC10, TSC2, NPR2, LAMP1, PLEKHM1, CSNK1D, FAM167B, RAB43, ARHGEF11, ARHGAP23, CHADL, PCNX3, SLC9A1, ADAMTS7,
PDLIM1, ENGASE, SAMD4B, ORAI3, CALCOCO1, RHBDF1, LRCH4, IQSEC2, ARAP1, ZNF579, MYPOP, TSC22D4, WBP2, HSPB1, SPATA20, TMEM259, BCKDK, ZNF219, SCARA3, NACC1, YPEL3, FBXO10, HSD17B8, NLRP1, PIGZ,
GPR162, TMEM175, ADD1, KDELR1, MEF2D, TAPBPL, CDIPT, TMUB2, ZBTB22, D2HGDH, VPS52, EPN1, GBA1, DTX3, ZNF575, CSNK1E, SEMA4G, UBAP2L, ACCS, CLPTM1, RAI1, CLCN7, GNB3, C1QTNF6, TNFRSF21,
CTDNEP1, RAB11B, SETD1B, FOXO4, PLPPR2, MAP3K12, TUBGCP6, VPS9D1, ATP6AP1, VAT1, GATD1, AP1G2, TRPV4, MED15, SEC31B, SPHK2, CCDC159, TOR4A, MRI1, SUMF2, VILL, FIGNL2, MATCAP1, GNA11, CDH24
